microRNA: gga-miR-1773-5p
Species: Gallus gallus
Database: miRDB v6.0
Method: targets predicted by MirTarget, scored from 50 to 100; a score above 80 is most likely real

Predicted targets, score 80 to 90 (45):
AP3D1, ATP2B1, CENPO, CHCHD5, CTDSP1, CXCL13L1, DENND3, DVL1, EIF4G1, ELFN2, EPB41L1, ERBB4, EZR, F2RL1, GAS7, GATSL2, GREM2, HACD2, IGDCC4, IL2RB, LACC1, LOC107049146, LOC419250, LRP11, M6PR,
MAML1, MARCKS, MKNK2, NAA38, NDUFS4, NOL4, OCSTAMP, OSBP, PADI3, RSPO4, SLC35B1, SLC6A17, SMC1B, TFAP2B, TNR, TRH, TUBB2A, UBAP2L, UBE2M, VPS37B

Predicted targets, score 90 to 100 (20):
IL15RA, HEYL, PROK1, TOM1L2, ZNRF2, GAPDH, LOC418667, KDM2A, FGFBP3, CDC42, FAM163A, PHOSPHO1, CAPZB, APBA1, TASOR2, LOC421285, ATF7IP, DLX3, CRYAA, UPF1

Transcript models since retired from RefSeq, score 80 or more (54):
XM_015288805, XM_015288338, XM_004937725, XM_015288794, XM_015296511, XM_015291537, XM_015284968, XM_015291531, XM_015272625, XM_015284958, XM_015296226, XM_415281, XM_015291533, XM_015286067, XM_015278175, XM_015284948, XM_004937723, XM_015286093, XM_015280325, XM_422773, XM_001233622, XM_015296509, XM_004935331, XM_015282619, XM_015279013,
XM_015283886, NM_001030913, XM_015296227, XM_015288799, XM_004937731, XM_015295220, XM_015296458, XM_015278177, XM_004937722, XM_015288333, XM_015291538, XM_015278178, XM_015272485, XM_015288343, XM_015288813, XM_015292714, XM_015290241, XM_015295215, XM_015293042, XM_015278174, XM_015283954, XM_015278179, XM_015296825, XM_015278173, XM_015278176,
XM_015292639, XM_015296236, XM_015286025, XM_015283021
